GO term: centrosome
Species: Sus scrofa
Database: Gene Ontology annotations
Description: A structure comprised of a core structure (in most organisms, a pair of centrioles) and peripheral material from which a microtubule-based structure, such as a spindle apparatus, is organized. Centrosomes occur close to the nucleus during interphase in many eukaryotic cells, though in animal cells it changes continually during the cell-division cycle.
Identifier: GO:0005813
Parent terms: is a microtubule organizing center
Child terms with annotated genes: pericentriolar material (16); spindle pole centrosome (10); centriolar satellite (71)
Aspect: cellular component
Evidence codes: IBA biological aspect of ancestor; IEA electronic annotation; ISS sequence or structural similarity

Genes annotated directly (9):
- A0A287AAJ8: colocalizes with, IBA | located in, IEA
- ATM (ATM serine/threonine kinase): located in, IEA; ISS
- AURKA (aurora kinase A): is active in, IBA | located in, ISS; IEA
- DCAF1 (DDB1 and CUL4 associated factor 1): is active in, IEA | located in, IEA
- JTB (jumping translocation breakpoint): colocalizes with, IBA | located in, IEA
- NDC80 (NDC80 kinetochore complex component): is active in, IEA | located in, IEA
- RAB11A (RAB11A, member RAS oncogene family): colocalizes with, IEA | located in, ISS
- TRIM69 (tripartite motif containing 69): is active in, IEA | located in, IEA
- USP33 (ubiquitin specific peptidase 33): located in, IEA | part of, IEA

Genes annotated directly: is active in, IBA | located in, IEA (89):
- ACADS (acyl-CoA dehydrogenase short chain)
- AKAP9 (A-kinase anchoring protein 9)
- AKNA (AT-hook transcription factor)
- ALMS1 (ALMS1 centrosome and basal body associated protein)
- BBS1 (Bardet-Biedl syndrome 1)
- BRSK2 (BR serine/threonine kinase 2)
- C14H10orf90 (chromosome 14 C10orf90 homolog)
- CCDC15 (coiled-coil domain containing 15)
- CCDC28B (coiled-coil domain containing 28B)
- CCDC38 (coiled-coil domain containing 38)
- CCDC77 (coiled-coil domain containing 77)
- CCDC88A (coiled-coil domain containing 88A)
- CCDC92 (coiled-coil domain containing 92)
- CCP110 (centriolar coiled-coil protein 110)
- CEP120 (centrosomal protein 120)
- CEP126 (centrosomal protein 126)
- CEP135 (centrosomal protein 135)
- CEP152 (centrosomal protein 152)
- CEP164 (centrosomal protein 164)
- CEP19 (centrosomal protein 19)
- CEP20 (centrosomal protein 20)
- CEP250 (centrosomal protein 250)
- CEP295 (centrosomal protein 295)
- CEP43 (centrosomal protein 43)
- CEP44 (centrosomal protein 44)
- CEP57 (centrosomal protein 57)
- CEP57L1 (centrosomal protein 57 like 1)
- CEP63 (centrosomal protein 63)
- CEP78 (centrosomal protein 78)
- CEP83 (centrosomal protein 83)
- CEP85 (centrosomal protein 85)
- CETN1 (centrin 1)
- CETN2 (centrin 2)
- CFAP96 (cilia and flagella associated protein 96)
- CKAP2L (cytoskeleton associated protein 2 like)
- CKAP5 (cytoskeleton associated protein 5)
- CNTLN (centlein)
- CNTROB (centrobin, centriole duplication and spindle assembly protein)
- CPAP (centrosome assembly and centriole elongation protein)
- CROCC (ciliary rootlet coiled-coil, rootletin)
- CSPP1 (centrosome and spindle pole associated protein 1)
- DCTN2 (dynactin subunit 2)
- DISC1 (DISC1 scaffold protein)
- DYNC1LI1 (dynein cytoplasmic 1 light intermediate chain 1)
- DYNC1LI2 (dynein cytoplasmic 1 light intermediate chain 2)
- ESPL1 (extra spindle pole bodies like 1, separase)
- HAUS5 (HAUS augmin like complex subunit 5)
- HAUS8 (HAUS augmin like complex subunit 8)
- HEPACAM2 (HEPACAM family member 2)
- HOOK2 (hook microtubule tethering protein 2)
- IFT20 (intraflagellar transport 20)
- IFT25 (intraflagellar transport 25)
- KIAA0586 (KIAA0586)
- KIF2A (kinesin family member 2A)
- KIF2B (kinesin family member 2B)
- KIZ (kizuna centrosomal protein)
- LOC100153925 (mitotic-spindle organizing protein 2B)
- LRRC45 (leucine rich repeat containing 45)
- LUZP1 (leucine zipper protein 1)
- MAP10 (microtubule associated protein 10)
- MAP3K11 (mitogen-activated protein kinase kinase kinase 11)
- MPLKIP (M-phase specific PLK1 interacting protein)
- MZT1 (mitotic spindle organizing protein 1)
- NEDD1 (NEDD1 gamma-tubulin ring complex targeting factor)
- NIN (ninein)
- NINL (ninein like)
- NME7 (NME/NM23 family member 7)
- NPM1 (nucleophosmin 1)
- NUMA1 (nuclear mitotic apparatus protein 1)
- ODF2 (outer dense fiber of sperm tails 2)
- ODF2L (outer dense fiber of sperm tails 2 like)
- PAFAH1B1 (platelet activating factor acetylhydrolase 1b regulatory subunit 1)
- PLK1 (polo like kinase 1)
- PLK3 (polo like kinase 3)
- PPP2R3C (protein phosphatase 2 regulatory subunit B''gamma)
- SASS6 (SAS-6 centriolar assembly protein)
- SDCCAG8 (SHH signaling and ciliogenesis regulator SDCCAG8)
- SPATC1 (spermatogenesis and centriole associated 1)
- SPATC1L (spermatogenesis and centriole associated 1 like)
- SPICE1 (spindle and centriole associated protein 1)
- SPMIP4 (sperm microtubule inner protein 4)
- SSNA1 (SS nuclear autoantigen 1)
- TUBD1 (tubulin delta 1)
- TUBG2 (tubulin gamma 2)
- UNC119 (unc-119 lipid binding chaperone)
- WRAP73 (WD repeat containing, antisense to TP73)
- XRCC2 (X-ray repair cross complementing 2)
- ZFYVE19 (zinc finger FYVE-type containing 19)
- ZFYVE26 (zinc finger FYVE-type containing 26)

Genes annotated directly: is active in, IBA (20):
- A0A286ZKY5
- A0A286ZSU5
- A0A287AFW9
- AURKB (aurora kinase B)
- CCDC116 (coiled-coil domain containing 116)
- CCDC88C (coiled-coil domain containing 88C)
- CDC14B (cell division cycle 14B)
- CEP85L (centrosomal protein 85 like)
- CETN4 (centrin 4)
- CROCC2 (ciliary rootlet coiled-coil, rootletin family member 2)
- DYNLRB2 (dynein light chain roadblock-type 2)
- F1SMH1
- HOOK3 (hook microtubule tethering protein 3)
- IFT80 (intraflagellar transport 80)
- KIF2C (kinesin family member 2C)
- PDE4DIP
- PLK5 (polo like kinase 5 (inactive))
- SAC3D1 (SAC3 domain containing 1)
- TACC1 (transforming acidic coiled-coil containing protein 1)
- TACC2 (transforming acidic coiled-coil containing protein 2)

Genes annotated directly: located in, IEA (290):
LOC110258506, RGCC, CDC14A, LZTS2, ALPK1, ENKD1, KIFC3, DCTN1, SGO1, NDE1, RAB11FIP3, NEUROD4, PPP1R35, KIF3B, ACTR1B, PJA2, SPDL1, TPGS1, NDEL1, IFT52, CENATAC, WDR35, MAP2K1, KAT2B, TENT5C,
RAB3IP, CEP70, MKKS, CCSAP, CCDC42, CUL3, PPP1R42, TUBGCP2, DCTN3, UBXN2B, CFAP58, CCT5, IFT38, TUBGCP3, UBXN6, RTRAF, PKHD1, IFT88, LRWD1, DCTN4, NDRG1, POC1A, MKS1, GNAI1, HMMR,
CEP97, CDK1, MPHOSPH9, IFT57, BICD2, CSNK1E, PPP2R5A, SSX2IP, TCP1, WDR90, A0A287AQA7, IFT56, KIAA1217, SPAST, STIL, ARL2BP, CCDC85B, CRMP1, DCTN5, TRAF5, MAPK1, USP50, CDC20, SLMAP, SNCG,
CEP95, STOX1, MIB1, RABEP2, TUBE1, CEP350, KATNA1, HSF1, NEIL1, ODF1, RABL3, FBXL7, TEX12, DZIP1, HAUS4, TP73, CLIC4, VPS4B, CEP290, SCYL1, DNAI1, CEP112, CDK6, ATF5, KIF15,
KIF24, SIRT2, RILPL2, DYNC2LI1, TUBGCP4, GLI2, IFT22, LIMK2, MYO18B, CDK5RAP2, PDCD6IP, MARK4, FBF1, PPP4R3B, DCLRE1B, FSD1, VPS4A, LATS1, FLII, ROCK2, RABGAP1, BICD1, POC5, DDX3X, AXIN2,
CEP41, DYNC1H1, PRKAR2A, NUP62CL, LOC102166225, CTNNB1, BRSK1, RAB8A, CDKL5, CCDC61, TEDC2, NSFL1C, GEN1, IFT54, C2CD3, IFT46, MAP7D2, MCPH1, WRN, DHX9, CTDP1, RGS14, HAUS1, CSNK1A1, KLHL22,
ERC1, WDR62, KATNB1, DCAF12, CYLD, IFT74, TMUB1, SKI, ARHGEF10, KIFC1, RPGR, CEP192, ECPAS, CCT8, HDAC6, DCTN6, PPP1R12A, CNTRL, ACTR1A, CCT4, LATS2, CSNK1D, NEK2, PSEN2, CIB1,
RASSF7, SKA3, TAPT1, CUL7, TCHP, CLASP1, SEPTIN1, POC1B, TP63, RFFL, LRRCC1, NUDCD2, MLLT11, NEK8, B9D2, CCDC8, RTTN, NUP62, KAT2A, HYLS1, BIRC6, CCDC22, MARCKS, RNF19A, MVB12A,
MECP2, IFT140, CHEK1, FBXL13, GIT1, H2AX, KATNAL1, CCDC81, SLF1, PARD6A, CCDC66, CKAP2, FLCN, LOC102165761, RPGRIP1L, NEK7, NCKAP5L, CDIP1, DDX11, TESK1, TUBGCP6, DNM2, CEP89, TBC1D31, EEF1AKMT3,
MAP7D1, CEP55, RAB34, B9D1, RRP7A, UVRAG, BBS7, SLC1A4, NUP93, TBCD, RASSF1, BCCIP, OBSL1, ARL2, FEZ1, KIF20B, PRKAR2B, CLASP2, TXNDC9, BRCA2, CC2D1A, HASPIN, RAP1GAP2, IQCB1, CEP76,
CEP162, TBCCD1, FAM110B, TEDC1, CCDC146, CCNF, CDC25B, KMT2E, TUBGCP5, CCDC88B, HAUS7, TOPBP1, APC, PLK4, SCLT1, CHD3, USP20, DYNC2I2, CCDC141, FIGN, FAM110A, PSEN1, CCDC13, TTLL5, CDK2,
DTL, RILPL1, CETN3, NEK1, PRKAR1A, CEP170, SKA1, IST1, DIAPH1, MAP1S, IFT81, CEP68, FAM161A, NR3C1, MAPRE1

Genes annotated directly: colocalizes with, IEA (11):
- NEK9 (NIMA related kinase 9)
- MTUS2 (microtubule associated scaffold protein 2)
- ATP6V0D1 (ATPase H+ transporting V0 subunit d1)
- DYNLT2B (dynein light chain Tctex-type 2B)
- ATF4 (activating transcription factor 4)
- CAMSAP2 (calmodulin regulated spectrin associated protein family member 2)
- RELB (RELB proto-oncogene, NF-kB subunit)
- ABRAXAS2 (abraxas 2, BRISC complex subunit)
- SNX10 (sorting nexin 10)
- CIRSR (corepressor of RBPJ and splicing regulator)
- CEP131 (centrosomal protein 131)

Genes annotated directly: is active in, IEA (6):
DTX4, FBXO41, MARCHF7, STK3, TRIM32, USP9X

Genes annotated directly: colocalizes with, IEA | located in, IEA (7):
- TRIP4 (thyroid hormone receptor interactor 4)
- PCM1 (pericentriolar material 1)
- NEK6 (NIMA related kinase 6)
- DYNC2I1 (dynein 2 intermediate chain 1)
- PHF1 (PHD finger protein 1)
- ERCC6L2 (ERCC excision repair 6 like 2)
- CDC42 (cell division cycle 42)

Genes annotated directly: part of, IEA (4):
- ZNF365 (zinc finger protein 365)
- HAP1 (huntingtin associated protein 1)
- ORC2 (origin recognition complex subunit 2)
- GLE1 (GLE1 RNA export mediator)

Genes annotated directly: located in, ISS; IEA (6):
ARL3, BCL2L1, HSPA1A, HSPA1B, MASTL, TP53

Further genes annotated to more specific terms (47):
- ALDOA (aldolase, fructose-bisphosphate A)
- ALDOB (aldolase, fructose-bisphosphate B)
- BBS2 (Bardet-Biedl syndrome 2)
- BBS4 (Bardet-Biedl syndrome 4)
- BBS5 (Bardet-Biedl syndrome 5)
- BBS9 (Bardet-Biedl syndrome 9)
- CCDC112 (coiled-coil domain containing 112)
- CCDC14 (coiled-coil domain containing 14)
- CCDC18 (coiled-coil domain containing 18)
- CCDC57 (coiled-coil domain containing 57)
- CENPU (centromere protein U)
- CEP72 (centrosomal protein 72)
- CFAP263 (cilia and flagella associated protein 263)
- CFAP53 (cilia and flagella associated protein 53)
- CSTPP1 (centriolar satellite-associated tubulin polyglutamylase complex regulator 1)
- DLGAP5 (DLG associated protein 5)
- DYRK3 (dual specificity tyrosine phosphorylation regulated kinase 3)
- EMD (emerin)
- EXOC7 (exocyst complex component 7)
- FAM184A (family with sequence similarity 184 member A)
- FLOT1 (flotillin 1)
- FNIP2 (folliculin interacting protein 2)
- KIRREL2 (kirre like nephrin family adhesion molecule 2)
- KNSTRN (kinetochore localized astrin (SPAG5) binding protein)
- KRT18 (keratin 18)
- LCK (LCK proto-oncogene, Src family tyrosine kinase)
- LRRC49 (leucine rich repeat containing 49)
- MCRS1 (microspherule protein 1)
- MICALL1 (MICAL like 1)
- MISP (mitotic spindle positioning)
- NR0B1 (nuclear receptor subfamily 0 group B member 1)
- NUBP2 (NUBP iron-sulfur cluster assembly factor 2, cytosolic)
- PATJ (PATJ crumbs cell polarity complex component)
- PAX2 (paired box 2)
- PIK3R5 (phosphoinositide-3-kinase regulatory subunit 5)
- PRKCQ (protein kinase C theta)
- PTPN20 (protein tyrosine phosphatase non-receptor type 20)
- SAXO6 (stabilizer of axonemal microtubules 6)
- SPAG5 (sperm associated antigen 5)
- TEX9 (testis expressed 9)
- TLN1 (talin 1)
- TMEM63A (transmembrane protein 63A)
- TNKS2 (tankyrase 2)
- TRAPPC14 (trafficking protein particle complex subunit 14)
- TRAT1 (T cell receptor associated transmembrane adaptor 1)
- TTC8 (tetratricopeptide repeat domain 8)
- ZMYND10 (zinc finger MYND-type containing 10)
